Organism: Homo sapiens
Source: DSigDB
Evidence: text mining of abstracts

Genes named with it (1):
- KSR1 (kinase suppressor of ras 1): PMID 21713335, 20462357, 20108161, 23904004, 21736240, 22223613

Compound: SULBACTAM
